# Lodder-Merla syndrome type 1 with impaired intellectual development and cardiac arrhythmia

Organism: Homo sapiens
Source: Alliance of Genome Resources disease annotations
Evidence codes: IAGP association of genotype and phenotype

A syndrome that is characterized by delayed psychomotor development, severe intellectual disability with poor or absent speech, and bradycardia and/or cardiac sinus arrhythmias and that has material basis in homozygous or compound heterozygous mutation in the GNB5 gene on chromosome 15q21.

Associated genes (1):
- GNB5 (G protein subunit beta 5): implicated, IAGP

Identifier: DOID:0081008
Synonyms: GNB5-related intellectual disability-cardiac arrhythmia syndrome; IDDCA; intellectual developmental disorder with cardiac arrhythmia
Parent terms: is a autosomal recessive disease; is a intellectual disability; is a syndrome; is a Cardiac Arrhythmias; is a Psychomotor Disorders
